Gene set: cep290
Species: Homo sapiens
Database: Harmonizome dataset GeneRIF Biological Term Annotations
Description: centrosomal protein 290kDa. This gene encodes a protein with 13 putative coiled-coil domains, a region with homology to SMC chromosome segregation ATPases, six KID motifs, three tropomyosin homology domains and an ATP/GTP binding site motif A. The protein is localized to the centrosome and cilia and has sites for N-glycosylation, tyrosine sulfation, phosphorylation, N-myristoylation, and amidation. Mutations in this gene have been associated with Joubert syndrome and nephronophthisis and the presence of antibodies against this protein is associated with several forms of cancer. [provided by RefSeq, Jul 2008] (NCBI Entrez Gene Database, 80184)
Set type: biological term
Association: gene-biological term associations from literature-supported statements describing functions of genes
Measurement: association by literature curation

Genes (12):
- AHI1 (Abelson helper integration site 1)
- CC2D2A (coiled-coil and C2 domain containing 2A)
- CCP110 (centriolar coiled-coil protein 110)
- CEP290 (centrosomal protein 290)
- GUCY2D (guanylate cyclase 2D, retinal)
- IQCB1 (IQ motif containing B1)
- KIAA0586 (KIAA0586)
- MERTK (MER proto-oncogene, tyrosine kinase)
- PCM1 (pericentriolar material 1)
- RAB8A (RAB8A, member RAS oncogene family)
- RPE65 (retinoid isomerohydrolase RPE65)
- SSX2IP (SSX family member 2 interacting protein)
